Organism: Homo sapiens
Source: Gene Ontology annotations
Aspect: biological process
Further genes annotated only to more specific terms: 408
Evidence codes: IBA biological aspect of ancestor; IDA direct assay; IEA electronic annotation

Genes annotated directly (4):
- YRDC (yrdC N6-threonylcarbamoyltransferase domain containing): acts upstream of or within, IDA PMID:2675563
- ARL6IP5 (ARF like GTPase 6 interacting protein 5): involved in, IBA
- TRAT1 (T cell receptor associated transmembrane adaptor 1): acts upstream of or within, IDA PMID:11390434
- DDI2 (DDI proteasomal shuttling factor 2): acts upstream of or within, IDA PMID:2675563

Genes annotated directly: involved in, IEA (10):
- ANXA1 (annexin A1)
- LEP (leptin)
- HMGB1 (high mobility group box 1)
- ANXA2 (annexin A2)
- HMGB1P1 (high mobility group box 1 pseudogene 1)
- ANXA2P2 (annexin A2 pseudogene 2)
- SP100 (SP100 nuclear body protein)
- UBQLN1 (ubiquilin 1)
- STXBP3 (syntaxin binding protein 3)
- UBQLN2 (ubiquilin 2)

GO term: negative regulation of transport
Any process that stops, prevents, or reduces the frequency, rate or extent of the directed movement of substances (such as macromolecules, small molecules, ions) into, out of or within a cell, or between cells, by means of some agent such as a transporter or pore.
Identifier: GO:0051051
Synonyms: down regulation of transport; down-regulation of transport; downregulation of transport
Parent terms: is a negative regulation of biological process; is a regulation of transport
Regulates: negatively regulates transport
Child terms with annotated genes: negative regulation of vesicle fusion (3); negative regulation of nucleobase-containing compound transport (4); negative regulation of lipid transport (52); negative regulation of intracellular transport (43); negative regulation of transporter activity (23); negative regulation of organic acid transport (21); negative regulation of transmembrane transport (124); negative regulation of monoatomic ion transport (103); negative regulation of endocytosis (66); negative regulation of secretion (158); negative regulation of protein transport (106); negative regulation of neurotransmitter transport (10); negative regulation of norepinephrine uptake (1); negative regulation of amine transport (21); negative regulation of transport across blood-brain barrier (1); negative regulation of synaptic vesicle recycling (1); negative regulation of intralumenal vesicle formation (2); negative regulation of sodium-dependent phosphate transport (1); negative regulation of synaptic vesicle clustering (1)
